microRNA set: chr11 65636310 65649253
Species: Homo sapiens
Database: miEAA, miRBase Cluster precursor

microRNAs (2):
- hsa-mir-4489
- hsa-mir-4690
